Organism: Sus scrofa
Source: Gene Ontology annotations
Aspect: molecular function
Evidence codes: IBA biological aspect of ancestor; IEA electronic annotation

Genes annotated directly (5):
- IGF2R (insulin like growth factor 2 receptor): enables, IEA
- LOC100522401 (WASH complex subunit 2A): enables, IBA
- M6PR (mannose-6-phosphate receptor, cation dependent): enables, IBA; IEA
- RCSD1 (RCSD domain containing 1): enables, IBA
- TBC1D5 (TBC1 domain family member 5): enables, IEA

GO term: retromer complex binding
Binding to a retromer complex.
Identifier: GO:1905394
Parent terms: is a protein-containing complex binding
